Gene set: Number of days/week of vigorous physical activity 10+ minutes 904
Species: Homo sapiens
Database: Enrichr library UK Biobank GWAS v1
Set type: genes mapped to variants associated with a trait
Resource: https://www.ukbiobank.ac.uk/tag/gwas/

Genes (9):
DCAF12, APOE, UBAP2, KCNH7, LARP7, CALU, HAX1, EXOC4, ARX
